(1->6)-beta-D-glucan biosynthetic process
Candidozyma auris, Gene Ontology annotations

The chemical reactions and pathways resulting in the formation of (1->6)-beta-D-glucans.

Identifier: GO:0006078
Synonyms: 1,6-beta-glucan anabolism; 1,6-beta-glucan biosynthesis; 1,6-beta-glucan biosynthetic process; 1,6-beta-glucan formation; 1,6-beta-glucan synthesis; beta-1,6 glucan anabolism
Parent terms: is a (1->6)-beta-D-glucan metabolic process; is a beta-glucan biosynthetic process
Aspect: biological process
Evidence codes: IEA electronic annotation

Genes annotated directly (2):
- B9J08_000049: acts upstream of or within, IEA
- B9J08_000050: acts upstream of or within, IEA
